Organism: Saccharomyces cerevisiae S288C
Source: Saccharomyces Genome Database phenotype annotations

Genes whose perturbation gives this phenotype (49):
- SNO1 (putative pyridoxal 5'-phosphate synthase): null, classical genetics PMID:18355271
- NFU1 (Nfu1p): null, classical genetics PMID:10468587
- ISC1 (inositol phosphosphingolipid phospholipase): null, classical genetics PMID:17880915
- SUB1 (chromatin-binding transcription coactivator SUB1): null, classical genetics PMID:15199162
- YBR196C-A (uncharacterized protein): null, classical genetics PMID:37164009
- RAD53 (serine/threonine/tyrosine protein kinase RAD53): null, classical genetics, no growth when treated with 3 mM hydrogen peroxide PMID:32130911
- NPT1 (nicotinate phosphoribosyltransferase): null, classical genetics PMID:17110466
- RNR4 (ribonucleotide-diphosphate reductase subunit RNR4): unspecified, classical genetics PMID:11585367
- SKN7 (kinase-regulated stress-responsive transcription factor SKN7): null, classical genetics PMID:17965252
- NTG1 (bifunctional N-glycosylase/AP lyase NTG1): null, classical genetics PMID:8855249
- TAH18 (NAPDH-dependent diflavin reductase): overexpression, classical genetics PMID:19194512
- GPH1 (glycogen phosphorylase): null, classical genetics PMID:18804161
- ARO80 (Aro80p): null, classical genetics, decreased tolerance to oxidative stress PMID:39326682
- YFH1 (ferroxidase): null, classical genetics PMID:9271239
- YME1 (i-AAA protease YME1): null, classical genetics PMID:18298044
- ERG6 (sterol 24-C-methyltransferase): overexpression, classical genetics PMID:18355271
- PAP2 (non-canonical poly(A) polymerase PAP2): null, classical genetics PMID:17983848
- POS5 (NADH kinase): null, classical genetics PMID:12727869
- TRR1 (thioredoxin-disulfide reductase TRR1): null, classical genetics PMID:20934449
- UBP3 (mRNA-binding ubiquitin-specific protease UBP3): unspecified, classical genetics PMID:1710619
- AMN1 (Amn1p): null, classical genetics, dose-dependent downshift in resistance in the null mutant relative to wt; adapts slower and less rob PMID:35361876
- OYE3 (NADPH dehydrogenase): null, classical genetics, effect is slight PMID:16820484
- GND1 (phosphogluconate dehydrogenase (decarboxylating) GND1): null, classical genetics PMID:8879247
- ICS3 (Ics3p): null, classical genetics PMID:37164009
- SSQ1 (Hsp70 family ATPase SSQ1): null, classical genetics PMID:10468587
- TAL1 (sedoheptulose-7-phosphate:D-glyceraldehyde-3-phosphate transaldolase TAL1): null, classical genetics PMID:8879247
- TDH2 (glyceraldehyde-3-phosphate dehydrogenase (phosphorylating) TDH2): null, classical genetics, growth on plates PMID:10082531
- IRA2 (Ras GTPase activating protein IRA2): null, classical genetics PMID:15629464
- ISU1 (iron-binding protein ISU1): null, classical genetics PMID:10468587
- WSS1 (metalloendopeptidase WSS1): null, classical genetics PMID:32130911
- MXR2 (peptide-methionine (R)-S-oxide reductase): null, classical genetics PMID:11929995
- TRM7 (tRNA methyltransferase TRM7): null, classical genetics PMID:18355271
- YAP1 (DNA-binding transcription factor YAP1): null, classical genetics PMID:1525853
- CCP1 (cytochrome-c peroxidase): null, classical genetics PMID:19019989
- PUT1 (proline dehydrogenase): overexpression, classical genetics PMID:16751508
- MXR1 (peptide-methionine-S-sulfoxide reductase): null, classical genetics PMID:11929995
- PEX6 (AAA family ATPase peroxin 6): null, classical genetics PMID:18656474
- FYV10 (glucose-induced degradation complex subunit FYV10): null, classical genetics PMID:18355271
- MTL1 (Mtl1p): null, classical genetics PMID:20388713
- SRX1 (sulfiredoxin): null, classical genetics PMID:14586471; unspecified, classical genetics PMID:14586471
- RPE1 (ribulose-phosphate 3-epimerase RPE1): null, classical genetics PMID:8879247
- FIS1 (Fis1p): null, classical genetics PMID:18298044
- PNT1 (Pnt1p): null, classical genetics, on nonfermentable medium (YPEG) PMID:10490599
- HIP1 (histidine permease): unspecified, classical genetics PMID:9790586
- BLM10 (proteasome activator BLM10): null, homozygous diploid PMID:22908043
- ZWF1 (glucose-6-phosphate dehydrogenase): null, classical genetics PMID:8879247
- TDH3 (glyceraldehyde-3-phosphate dehydrogenase (phosphorylating) TDH3): null, classical genetics, treated for 1 hour PMID:10082531
- YHM2 (Yhm2p): null, classical genetics, on acetate carbon source PMID:20371607
- TRX2 (thioredoxin TRX2): null, classical genetics PMID:8313910; null, classical genetics PMID:11929546

Phenotype: resistance to chemicals: decreased (hydrogen peroxide)
Parent terms: is a resistance to chemicals: decreased
